Compound: PD139155
Species: Homo sapiens
Database: Probes & Drugs

Targets (32):
- ALK (ALK receptor tyrosine kinase): covalent; biochemical pActivity 6.12
- AURKA (aurora kinase A): covalent
- AXL (AXL receptor tyrosine kinase): covalent
- BTK (Bruton tyrosine kinase): covalent
- CDK2 (cyclin dependent kinase 2): covalent
- EPHA4 (EPH receptor A4): covalent
- EPHB4 (EPH receptor B4): covalent; biochemical pActivity 5.13
- ERBB2 (erb-b2 receptor tyrosine kinase 2): covalent
- FGFR3 (fibroblast growth factor receptor 3): covalent
- GSK3B (glycogen synthase kinase 3 beta): covalent
- IGF1R (insulin like growth factor 1 receptor): covalent
- INSR (insulin receptor): covalent
- JAK1 (Janus kinase 1): covalent
- JAK2 (Janus kinase 2): covalent
- JAK3 (Janus kinase 3): covalent
- KDR (kinase insert domain receptor): covalent; biochemical pActivity 8.24
- KIT (KIT proto-oncogene, receptor tyrosine kinase): covalent; biochemical pActivity 6.17
- LCK (LCK proto-oncogene, Src family tyrosine kinase): covalent; biochemical pActivity 5.33
- MAP2K2 (mitogen-activated protein kinase kinase 2): covalent
- MAPK1 (mitogen-activated protein kinase 1): covalent; biochemical pActivity 5.19
- MAPK14 (mitogen-activated protein kinase 14): covalent
- MET (MET proto-oncogene, receptor tyrosine kinase): covalent
- MKNK2 (MAPK interacting serine/threonine kinase 2): covalent; biochemical pActivity 6.82
- PDGFRA (platelet derived growth factor receptor alpha): biochemical pActivity 8.14
- PDK1 (pyruvate dehydrogenase kinase 1): covalent
- PKN1 (protein kinase N1): covalent
- PKN2 (protein kinase N2): covalent
- PRKACA (protein kinase cAMP-activated catalytic subunit alpha): covalent
- RET (ret proto-oncogene): covalent; biochemical pActivity 5.14
- ROCK2 (Rho associated coiled-coil containing protein kinase 2): covalent
- TYK2 (tyrosine kinase 2): covalent; biochemical pActivity 5.36
- ZAP70 (zeta chain of T cell receptor associated protein kinase 70): covalent
